Organism: Homo sapiens
Source: Probes & Drugs

Targets (5):
- ALDH1A1 (aldehyde dehydrogenase 1 family member A1): biochemical pActivity 4.4
- HPGD (15-hydroxyprostaglandin dehydrogenase): biochemical pActivity 4.45
- HSD17B10 (hydroxysteroid 17-beta dehydrogenase 10): biochemical pActivity 4.5
- KDM4E (lysine demethylase 4E): biochemical pActivity 4.5
- MAPK1 (mitogen-activated protein kinase 1): biochemical pActivity 5.4

Compound: PD230651
